# lateral part of r9B

Organism: Mus musculus
Source: Enrichr library Allen Brain Atlas
Set type: genes expressed above or below the brain average in a brain structure
Resource: http://www.brain-map.org/

Up-regulated or higher (301):
Septin14, Gja3, Abtb2, Plcd1, Gfap, Kcna10, Mrap2, Mc3r, Acrbp, Bcl2l12, Cdcp2, Trmt11, Nrg4, Kcna7, C12ORF60, Cops9, Kank1, Zbp1, Mmrn2, C10ORF128, Kdm5d, Slc22a15, Nrf1, Cideb, Nod2,
Lrrn4, Gpr157, Papln, Klrg2, Grin3b, Hmx1, ZNF559-ZNF177, Hs3st1, Lipe, Crispld2, Sema4a, ZNF502, Rgsl1, Txlng, Lmln, Gpha2, Apoa5, Thada, Adm, Epgn, Tmem117, Pak2, Wnt4, Folr2, Adamdec1,
Tnfrsf11b, Prss42, Myo1f, Cyp1b1, Kdm2b, Stil, Itpr3, Fez2, Tnni3, Szt2, Alg6, Cyp26b1, Mmp19, Commd8, Gfus, Myh13, Tmem43, Phkg1, Nfam1, Wnt2b, Fes, Bpifa3, Ccna1, Dnajb7, Slc12a8,
Amn, Hscb, Accs, Olfm4, Casp8ap2, Flt1, Siah3, Tigd4, Fgf15, Tap1, C4ORF51, Pkd1l3, Ceacam20, Pinx1, Slc10a5, Rab32, C16ORF58, Mos, Srms, Cr1l, Aqp9, Dnmt3a, Sgcg, Herc6, Nr1h3,
Slc15a5, Anxa4, Pikfyve, Neu2, Traf7, Cenpk, Rwdd4a, Rtn2, Angptl6, Eras, Prss41, Cnr2, Cox16, Galnt4, Insl5, Dkk4, Ghrh, Top2a, Lims1, Poc1b, H3c8, Pebp4, Clhc1, Gba1, Htr6,
Krt28, Fgf20, Tiprl, Sdr16c5, Erbin, F11, MS4A6A, Enox2, Zfp69, Mki67, Armcx5, Tlr8, Il12rb1, Gpn3, Gpx7, Gsdmd, Scn9a, Spaca4, Dock8, Dnai7, Rpap1, C2cd4a, Tlr7, Frem2, Wnt10b,
Mlxipl, Xpnpep2, Lvrn, Dbh, ZNF275, Pde6c, Tlr2, Atg14, Hmga1, Crygs, Aspn, Cradd, Rarres1, Dynlt2b, Pdilt, Tbx15, Kremen2, Asb2, Pde8a, Slc4a8, Selenov, Or52l1, Aass, TAS2R1, ZNF408,
Slc6a14, Ly75, CALML5, Glt1d1, Spns3, Myc, Pax9, Sycp3, Tmco5a, S100a4, Immp2l, E4f1, Rnf168, Rsad2, Rnf213, SERPINA3, Tmprss5, P2rx3, St8sia4, Sit1, Stk31, Abt1, Abca7, Tars1, Slc5a6,
Bace2, Unc93a, Hnf4a, Etv3, Asb11, Fam169a, Fcamr, Pigx, Gnat3, Slc16a10, Il21, Prrx2, Shq1, Fktn, Mrps2, Neb, Hapln1, C9ORF173, Zp2, Ccne2, C21ORF91, Txnrd3, Adcy7, Slc6a16, Lipt2,
Slc11a2, Sec16b, Cd46, Vamp5, Cln8, Myorg, Asb5, Parp16, Qrich2, Bpifa1, Taf1d, Kctd19, C3, Msgn1, Adcy10, Krt4, Prlhr, C5ORF63, Setbp1, Sass6, Gpr108, Gemin5, Rpia, Hars1, Tlr5,
C16ORF54, Mia2, Adamts3, Sema5b, Aanat, Odf2l, Slc24a1, Cdca4, Lama1, Or13g1, Klhl24, Slc38a12, Nfe2l2, Prkab1, Klf1, Ubd, Fanca, Ikzf1, Plg, Nr1d1, Ptprt, Snx8, Abcc6, Il7, Tsc22d4,
Galnt12, Agps, Crppa, Mcc, Utf1, Klhl25, Slc39a6, Lmo2, Pex11b, Ptpn18, Synrg, Eps8l3, Zbtb40, Zfp511, Tek, Mrpl10, Hoxc4, Sipa1l2, Hrh1, Arl5b, Dpt, Shh, Ube2q2, Mtap, Gpr22,
Lsp1

Down-regulated or lower (300):
Ccdc116 Fgf7 Cspg5 FUT10 Fam20b Mettl25b Pcnx1 Tpsg1 Arih2 Fcgr2b Olfml3 Tdp1 Dhrs7b Bbs9 Siral2 Csf1r Trim6 Fuca1 Alg3 Macroh2a1 Whr1 Or10w1 Psd2 Tdrd5 Naa35
Tmeff2 C6ORF201 St18 Lrrc4b Selenom Rtn4 Adipoq ZNF644 Sox9 Acad10 Tbkbp1 Atp6v0d1 Zfp12 Ddah1 Clcnkb Vav3 Lrp1 Armc1 Spcs1 Dnajc4 Gdpd4 Eef1g Tbc1d13 Ubp1 Washc3
Tsku Eif4ebp1 Nop2 Api5 SERPINB4 Dhx8 Efnb1 Mau2 ZNF334 Rcn3 Mmp14 Spata1 Klhdc4 Ect2 Tial1 Spats2l Sidt2 Trim45 Gpr50 Pigyl Itpripl2 Alas1 Clp1 Mrpl14 Ssrp1
Arhgef6 C19ORF70 Erlec1 Mnd1 Sult1c2 Gabra1 Mrps16 Kdm3a Nhlh2 Large2 Exosc10 Esco1 Mllt3 Slc16a13 A3galt2 P3h3 Slc25a23 Arid4a Mast3 Vtn Snrnp70 Usp4 Ddx41 Glg1 Ccnl2
Gsg1 C11ORF30 Trappc9 Nadsyn1 Pik3r2 Lyzl4 St8sia6 Ppa2 Spg21 Klhdc3 Cox7a2 Cd300e Pank3 Spats2 Rassf10 Chd3 Spon1 Zfp57 Ctsf Atf7ip C17ORF98 Plekhg6 C1ORF54 Anapc4 Rsbn1
Slc6a1 Sash3 Npepps Nlgn3 Cavin3 Iffo2 Mgst1 Sdhc Sdha Mfsd2a Fam32a Inha Eif3c Ctsh Atp6v1e2 Fndc8 Tmed7 Cnot10 Grik2 Ddx5 Ik FAHD2B Cd9 Lnx2 Tex9
Dcaf13 Zfp647 Cirsr Cdk5r2 Cnot9 Fkbp1a Tmem106b Olah Prpf6 Adgrl3 Slc46a3 Kcnj9 Rbbp7 Rpl28 Atp1b2 Galt Ndel1 Rarg Wtip Tspyl1 Med28 CES3 Kctd11 Pdzd4 Rnf135
Six3 Tef Gamt Nectin2 Ifnar1 Tmem129 Tmem222 Atn1 Ndufb11 Gga1 Dcaf12 Tmem164 Ythdf3 Tmem245 Rln1 Tjp2 Kdm5b Serpinb11 Vps52 Slc17a9 Lztr1 Rpgr Esam Cdc27 Arhgef5
Clic1 Spata2 Kat2a Tcp11l2 Setdb1 Ehhadh Ncln Atp1b1 Mpv17l2 Gnl2 Cdc23 Dgka Syt5 Atcay Adnp2 Commd3 Fbxo4 Ccdc28a Slc1a5 Rnase1 Metap2 Stat6 Ubap2 Pcdhga8 Alcam
Sorcs3 Agxt Zbtb8b Cd47 Wnt3a Ube2h Tbc1d20 Csnk2a1 Cilk1 Oaf Med29 Atg13 Dync1li1 Hacl2 Nt5dc2 Utp23 Derl2 Epha10 Pkd1 Bcl7a Lrpap1 Enox1 F2rl1 Stk16 Cbx7
Sack1c Grtp1 Commd7 Fam110c Tmem47 Nox4 Tubgcp5 Tafa3 Syde2 Crybb2 Mad2l1bp Sap130 Cdk17 St3gal4 Rtl6 Dnaaf4 Hnrnpl Tecpr1 Nme7 Flcn Gpx8 Bclaf1 Dynlt3 Nos2 Hsd17b4
Aldh6a1 Mmp28 Abhd13 P4hb Rnf141 Itgb7 Elmo2 Nagpa Trp53rkb Ext2 Banp Akap8l Zcchc9 Slc38a10 Azi2 C5ORF46 HIST1H2BO Amotl2 Slc71a2 Zbtb8a Loxl3 Mrpl2 Eps8l2 Chrac1 Dzip3
